Organism: Candida albicans SC5314
Source: Gene Ontology annotations
Aspect: cellular component
Evidence codes: IEA electronic annotation

Genes annotated directly: located in, IEA (9):
- TPM2 (tropomyosin)
- MYO2 (myosin 2)
- ACF2 (Acf2p)
- RAS1 (Ras family GTPase)
- CSC25 (Ras family guanine nucleotide exchange factor)
- CRN1 (Crn1p)
- CAALFM_C114060WA (17-beta-hydroxysteroid dehydrogenase-like protein)
- XOG1 (glucan 1,3-beta-glucosidase)
- ENG1 (endo-1,3(4)-beta-glucanase)

GO term: mating projection actin fusion focus
A focus at the mating projection tip where the cell wall is degraded during cytogamy. Actin filaments form an aster-like structure from this location.
Identifier: GO:1990819
Parent terms: is a cellular anatomical structure; part of actin cytoskeleton; part of mating projection tip
